SPRY4 (Homo sapiens): relations recorded in MSigDB transcription factor motif sets

SPRY4 has its expression controlled by ATF2; CEBPA; CEBPB; ESRRA; FOXD1; FOXF2; GATA1; GATA3; GATA6; HLF; HNF1A; HNF4A; LEF1; LMO2; MAZ; MYOG; NF1; NFIL3; NKX2-1; NRF1; PAX4; POU3F2; PPARA; REPIN1; SPZ1.
SPRY4 has its expression controlled by STAT5A; TCF3; TFAP4; YY1; ZIC1.